Kinase: TEX14 (testis expressed 14, intercellular bridge forming factor)
Species: Homo sapiens
Database: KEA3, prePPI library
Content: binding partners predicted by PrePPI

Interacting proteins (224):
CASP3 EPHA10 TESK2 BRSK2 PRKD1 IRAK4 ANKS3 PAK1 FGFR2 TRIB1 PRKAR1B GRK2 CASP9 ULK2 GRK5 MAP3K11 TRIM28 RIPK1 DGKI MYO3B EPHA4 BTK RPS6KA4 CDC42BPG ESR1
YWHAQ DYRK1A MAP3K5 PLK3 EPHA2 STK24 CSNK1E CHUK PRAG1 CDKN2B BARD1 PRKCD KSR2 PTK6 MAP3K20 MAP3K8 PLK2 HSPA5 CDK13 ERBB2 DAPK3 JAK2 SIK1 NEK9 CAMKK1
MAST1 MAST3 MAP3K7 GRK1 TUBB2B MAPK15 PRKACB MAP3K1 NEK5 ACVR1C SGK2 ABL1 DDR1 BLK PKN1 CAMK2A FLT1 HCK YWHAE PRKCI MAST2 RPS6KA3 MYLK GTF2I ANKRD30B
LCK ERBB3 CSNK2A1 STK25 FGFR4 DSTYK PHKG1 CIT TTBK1 NFKBIA CDK6 CASP8 ERN2 KDM6B LIMK1 MAP3K21 LYN MAP3K10 PTK2 TRAF6 STAT3 ASB16 MAP3K3 CDK14 TNNI3K
WNK3 ITK ANKRD35 AURKA SRC EPHB6 CEP55 TP53 MAPKAPK5 MAP4K3 CAMK2G PHKG2 BMX TUBB2A MOS PDPK1 ABL2 ATM CDKN2A GSK3B MAPK4 CASP7 EPHA3 EPHA8 HIPK4
PRKCE OBSCN SOCS1 MAP2K7 BRCA1 BUB1 CAMKK2 FGFR1 LATS1 TSSK6 ANKRD34B TNK2 SGK3 UBC EPHB2 PRKCA ZAP70 NEK8 MAP2K3 PAK2 DAPK1 NTRK1 ASB18 LRRK1 ASB14
MAPK3 TNIP2 MAPK1 LTK TEX14 RET CSNK2A2 MAP3K4 FYN SYK SIK3 TTBK2 CAMK2B SGK1 RPS6KB1 IRAK1 IBTK EGFR AMHR2 FGR CSNK2A3 REST PKMYT1 NEK6 PRKCQ
GAB2 CCNA2 KIT TUBB6 VRK3 GRB2 JAK3 TGFBR1 AXL PRKAA1 AURKC BMPR2 CSK MAP4K1 ANKK1 STAT1 TRIB3 EPHB1 GIT1 KALRN CDK2 CDK1 DYRK1B TEC ALK
NRK ERBB4 MATK ASB5 ILK PLK1 YWHAG SFN FES CCND1 RPS6KA6 PDGFRA HSPA4 CDK5R1 DAPK2 MAPK6 YES1 NEK4 CLK3 TUBB4B ROR1 JAK1 PRKCZ LRRK2
